# arylamine N-acetyltransferase activity

Organism: Canis lupus familiaris
Source: Gene Ontology annotations
Aspect: molecular function
Evidence codes: IEA electronic annotation

Catalysis of the reaction: acetyl-CoA + an arylamine = CoA + an N-acetylarylamine.

Genes annotated directly (1):
- AANAT (aralkylamine N-acetyltransferase): enables, IEA

Identifier: GO:0004060
Parent terms: is a N-acetyltransferase activity
